# synaptic vesicle membrane organization

Organism: Caenorhabditis elegans
Source: Gene Ontology annotations
Aspect: biological process
Evidence codes: IBA biological aspect of ancestor

A process that is carried out at the cellular level which results in the assembly, arrangement of constituent parts, or disassembly of the membrane surrounding a synaptic vesicle.

Genes annotated directly (1):
- apd-3 (AP-3 complex subunit delta;AP-3 complex subunit delta domain-containing protein): involved in, IBA

Further genes annotated to more specific terms (3):
- aex-4 (t-SNARE protein aex-4)
- snap-29 (Soluble NSF attachment protein 29)
- ric-4 (Synaptosomal-associated protein)

Identifier: GO:0048499
Synonyms: synaptic vesicle membrane organisation
Parent terms: is a membrane organization; part of endomembrane system organization
Child terms with annotated genes: synaptic vesicle fusion to presynaptic active zone membrane (3)
